# dementia

Organism: Caenorhabditis elegans
Source: Alliance of Genome Resources disease annotations
Further genes annotated only to more specific terms: 445
Evidence codes: IEA electronic annotation

A cognitive disorder resulting from a loss of brain function affecting memory, thinking, language, judgement and behavior.

Associated genes (27):
- ace-1 (Acetylcholinesterase 1): marker via orthology, IEA based on BCHE (Hsa)
- ace-2 (Carboxylic ester hydrolase): marker via orthology, IEA based on BCHE (Hsa)
- C01A2.4 (Charged multivesicular body protein 2b): implicated via orthology, IEA based on CHMP2B (Hsa)
- C15C8.4 (Alpha-2-macroglobulin RAP C-terminal domain-containing protein): implicated via orthology, IEA based on LRPAP1 (Hsa)
- cap-2 (F-actin-capping protein subunit beta): marker via orthology, IEA based on Capzb (Rno)
- cdc-48.1 (Transitional endoplasmic reticulum ATPase homolog 1): implicated via orthology, IEA based on VCP (Hsa)
- cdc-48.2 (Transitional endoplasmic reticulum ATPase homolog 2): implicated via orthology, IEA based on VCP (Hsa)
- ced-9 (Apoptosis regulator ced-9): marker via orthology, IEA based on Bcl2 (Rno)
- clhm-1 (Calcium homeostasis modulator protein): implicated via orthology, IEA based on Calhm2 (Mmu)
- daf-2 (Insulin-like receptor subunit beta;Protein kinase domain-containing protein;receptor protein-tyrosine kinase): marker via orthology, IEA based on INSR (Hsa) | implicated via orthology, IEA based on IGF1R (Hsa)
- dop-2 (Dopamine receptor 2): marker via orthology, IEA based on Drd2 (Rno)
- fust-1 (RNA-binding protein FUS): implicated via orthology, IEA based on FUS (Hsa)
- gldi-2 (EGF-like domain-containing protein): implicated via orthology, IEA based on LRP8 (Hsa), VLDLR (Hsa)
- gsr-1 (Glutathione reductase, mitochondrial): marker via orthology, IEA based on GSR (Hsa)
- hmgr-1 (3-hydroxy-3-methylglutaryl coenzyme A reductase): implicated via orthology, IEA based on HMGCR (Hsa)
- hsp-90 (Heat shock protein 90): marker via orthology, IEA based on HSP90AA1 (Hsa)
- let-23 (Receptor tyrosine-protein kinase let-23;receptor protein-tyrosine kinase): marker via orthology, IEA based on EGFR (Hsa)
- lin-12 (lin-12/Notch intracellular domain): implicated via orthology, IEA based on NOTCH4 (Hsa)
- mec-6 (Mechanosensory abnormality protein 6): implicated via orthology, IEA based on PON1 (Hsa)
- paf-1 (1-alkyl-2-acetylglycerophosphocholine esterase): marker via orthology, IEA based on PLA2G7 (Hsa)
- paf-2 (Platelet-activating factor acetylhydrolase homolog 2): marker via orthology, IEA based on PLA2G7 (Hsa)
- pgrn-1 (Granulins domain-containing protein): implicated via orthology, IEA based on GRN (Hsa)
- poml-2 (Arylesterase): implicated via orthology, IEA based on PON1 (Hsa)
- poml-3 (SMP-30/Gluconolactonase/LRE-like region domain-containing protein): implicated via orthology, IEA based on PON1 (Hsa)
- poml-4 (Arylesterase): implicated via orthology, IEA based on PON1 (Hsa)
- pvf-1 (Platelet-derived growth factor (PDGF) family profile domain-containing protein): marker via orthology, IEA based on PDGFB (Hsa)
- tdp-1 (Tar DNA-binding protein homolog 1): marker via orthology, IEA based on TARDBP (Hsa)

Identifier: DOID:1307
Synonyms: Amentia; amentias; dementias; familial dementia; familial dementias; senile paranoid dementia
Parent terms: is a cognitive disorder; is a Diseases of the Aged
Child terms with annotated genes: deafness-dystonia-optic neuronopathy syndrome (2); ITM2B-related cerebral amyloid angiopathy 2 (1); Huntington's disease-like 2 (1); amyotrophic lateral sclerosis-parkinsonism/dementia complex 1 (3); Kohlschutter-Tonz syndrome (18); Alzheimer's disease (353); Creutzfeldt-Jakob disease (9); Lewy body dementia (24); Huntington's disease (92); vascular dementia (33); Frontotemporal Lobar Degeneration (43)
